# Gaucher's disease

Organism: Mus musculus
Source: Rat Genome Database disease ontology annotations
Evidence codes: IAGP association of genotype and phenotype; IEP expression pattern; IMP mutant phenotype; ISO sequence orthology

A sphingolipidosis characterized by deficiency of the enzyme glucocerebrosidase which results in the accumulation of harmful quantities of the glycolipid glucocerebroside throughout the body, especially within the bone marrow, spleen and liver.

Genes annotated directly (10):
- Ace (angiotensin I converting enzyme): ISO from CTD PMID:12359135
- Gba1 (glucosylceramidase beta 1): IAGP from MouseDO; IMP PMID:21252206; ISO from ClinVar PMID:10079102; 6 more
- Pklr (pyruvate kinase liver and red blood cell): ISO PMID:9677056
- Chit1 (chitinase 1): ISO from CTD PMID:17464953; ISO PMID:27056270
- Snca (synuclein, alpha): ISO from CTD PMID:19576930
- Prx (periaxin): ISO from ClinVar PMID:11133365
- Elp1 (elongator complex protein 1): ISO from ClinVar PMID:28492532
- Ttn (titin): ISO from ClinVar PMID:25741868
- Tnf (tumor necrosis factor): severity, ISO PMID:15919211
- Il4 (interleukin 4): IEP PMID:21223590

Further genes annotated to more specific terms (2):
Msh6, Psap

Identifier: DOID:1926
Synonyms: acid beta-glucosidase deficiency; acid beta-glucosidase deficiency disease; cerebroside lipidosis syndrome; chronic Gaucher disease; Gaucher disease; Gauchers Disease
Parent terms: is a sphingolipidosis
Child terms with annotated genes: Gaucher's disease type I (3); Gaucher's disease type II (2); Gaucher's disease type III (1); Gaucher's disease perinatal lethal (1); atypical Gaucher's disease due to saposin C deficiency (1)
